# REACTOME_HS_GAG_DEGRADATION

Organism: Homo sapiens
Source: MSigDB 2026.2.Hs, Reactome pathways

HS-GAG degradation

Members (20):
AGRN, CTSL, GPC1, GPC2, GPC3, GPC4, GPC5, GPC6, HGSNAT, HPSE, HPSE2, HSPG2, IDS, IDUA, NAGLU, SDC1, SDC2, SDC3, SDC4, SGSH

Exact source: R-HSA-2024096
